GO term: 5S class rRNA transcription by RNA polymerase III
Species: Homo sapiens
Database: Gene Ontology annotations
Description: The synthesis of 5S ribosomal RNA (rRNA), or an equivalent rRNA, from a DNA template by RNA polymerase III (Pol III), originating at a type 1 RNA polymerase III promoter.
Identifier: GO:0042791
Synonyms: 5S rRNA transcription
Parent terms: is a transcription by RNA polymerase III; is a rRNA transcription
Aspect: biological process
Evidence codes: IBA biological aspect of ancestor; IC inferred by curator

Genes annotated directly (6):
- GTF3C1 (general transcription factor IIIC subunit 1): involved in, IC PMID:17409385; IBA
- GTF3C4 (general transcription factor IIIC subunit 4): involved in, IC PMID:17409385
- GTF3C5 (general transcription factor IIIC subunit 5): involved in, IC PMID:17409385; IBA
- GTF3C6 (general transcription factor IIIC subunit 6): involved in, IC PMID:17409385
- GTF3C2 (general transcription factor IIIC subunit 2): involved in, IC PMID:17409385; IBA
- GTF3C3 (general transcription factor IIIC subunit 3): involved in, IC PMID:17409385
